aly-2 (Chromatin target of PRMT1 protein C-terminal domain-containing protein)
Caenorhabditis elegans, GTRD 18.06

Method: at least one ChIP-seq meta-cluster of the factor in the promoter, -1000 to +100 bp from the transcription start site

Bound genes (569):
21ur-10433, 21ur-10547, 21ur-10890, 21ur-12119, 21ur-1261, 21ur-12807, 21ur-13032, 21ur-13616, 21ur-13751, 21ur-14027, 21ur-14312, 21ur-14330, 21ur-14492, 21ur-14607, 21ur-14704, 21ur-15210, 21ur-1589, 21ur-1645, 21ur-2361, 21ur-2814, 21ur-3677, 21ur-3824, 21ur-3995, 21ur-4225, 21ur-7860,
21ur-8870, 21ur-8889, 21ur-8976, 21ur-8982, 21ur-9015, 21ur-944, acin-1, adr-1, adss-1, aex-5, AH9.7, akap-17A, apb-1, atad-3, atx-2, B0228.t1, B0361.11, B0523.6, bop-1, btf-1, C02B4.t2, C04A11.t1, C04E7.t1, C04G6.12, C05B10.19,
C05H8.3, C06A1.9, C07A9.14, C07H6.15, C07H6.17, C07H6.2, C08D8.3, C08D8.6, C08F8.13, C10C6.8, C14B9.10, C14F11.14, C15F1.14, C16A3.15, C16D9.10, C16D9.11, C16D9.13, C17C3.22, C17C3.23, C17G10.14, C17H12.2, C17H12.36, C18A11.13, C18A3.12, C18A3.14,
C27F2.9, C28G1.2, C28G1.8, C28G1.9, C28G1.t1, C30C11.14, C33A12.3, C33A12.4, C33G3.12, C33G3.t2, C34B7.1, C34C12.2, C34C12.8, C37A2.8, C45B11.8, C45B11.9, C47E8.11, C47E8.t1, C51F7.3, C51F7.4, C54D2.14, C54E4.10, C56C10.15, cap-2, cbp-1,
cct-1, cct-8, cdc-48.1, cdc-6, cdk-5, ceh-38, cept-2, cert-1, cgh-1, citk-2, clsp-1, clu-1, cmtr-1, cnk-1, col-63, cox-14, cox-4, cox-5A, cox-6B, cpsf-1, cpz-1, cyb-1, cyc-1, cyc-2.1, cyn-1,
cyn-3, dad-1, dbt-1, ddp-1, ddx-23, dhs-8, din-1, dld-1, dnj-9, dpf-3, dpm-3, dpy-11, drr-2, drsh-1, E01B7.2, E02D9.1, ecps-1, edc-4, eef-1A.1, eef-1A.2, eef-2, eel-1, eelo-2, egas-1, egg-5,
egl-30, eif-2Bgamma, eif-3.B, eif-3.C, ekl-4, elof-1, emb-1, emb-5, enee-1, F01D5.12, F01D5.14, F01G4.6, F02C12.3, F07H5.13, F08G2.13, F08G2.15, F08G2.5, F10E9.4, F10E9.5, F10E9.7, F11A10.9, F11E6.4, F12F6.13, F12F6.14, F13H8.2,
F21F8.6, F25B4.4, F25D1.11, F25H2.4, F25H9.7, F26F4.14, F28D1.13, F30H5.4, F32A11.1, F32B5.9, F32D8.13, F32E10.10, F36A2.7, F36A2.9, F38E11.10, F38E11.24, F38E11.9, F40F11.3, F40F11.5, F40F11.6, F42A6.6, F44E5.16, F45D3.9, F46G11.19, F46G11.t1,
F46G11.t2, F47G4.9, F48A11.4, F54C9.12, F54C9.14, F54D5.7, F54E7.10, F54E7.11, F55A11.1, F55F10.1, F56C9.10, F56D12.10, F56F3.10, F56F3.11, F57A10.2, F57B10.17, F58G1.11, F59A6.11, farl-11, fbxb-72, fbxb-85, frg-1, fust-1, gasr-8, gcn-1,
gcn-2, gmps-1, gpap-1, gst-27, gst-9, H08J11.11, H08J11.13, H08J11.t3, H08J11.t4, H08J11.t5, H41C03.3, haf-3, hex-3, his-37, his-42, hmg-6, hmgs-1, hpr-17, hrpu-1, hrpu-2, hsp-110, hsp-60, hsr-9, icd-1, icd-2,
ifet-1, iff-2, ikke-1, imb-1, ins-39, ints-4, jmjd-4, K01G5.10, K02C4.2, K02C4.8, K07C10.2, K07C10.6, K07C5.11, K07C5.13, K07C5.3, K10D2.5, K10H10.11, K11H12.12, K11H12.13, K11H12.8, K12H4.5, kbp-4, kel-3, kin-14, larp-1,
let-858, lig-4, lin-28, lin-35, lin-53, lin-54, lin-7, lin-9, linc-78, linc-80, LLC1.120, lsm-5, lsm-6, M02F4.12, M02F4.t1, M02F4.t2, M106.6, malt-1, mask-1, mdt-19, mekk-3, mev-1, mex-1, mfsd-13.1, mig-38,
mig-5, mir-1831, mir-354, mir-52, mir-5549, mir-5595, mog-4, mpz-5, mrpl-32, mrpl-55, mrps-7, mrt-2, mtcu-2, ndab-2, ndk-1, nduc-2, nduf-11, nhl-2, nol-56, nol-58, nos-3, nra-2, nrde-2, nsf-1, ntl-11,
nurf-1, nxt-1, orc-5, pabp-2, pak-2, par-2, pbs-3, pdhk-2, pdi-3, pdtf-1, pfd-1, pfd-6, phb-2, phm-2, pigq-1, pmp-2, polh-1, ppcd-1, ppm-1.A, pqn-27, pqn-51, pqn-59, prmt-5, prp-19, prp-40,
puf-9, R02F2.1, R05F9.9, R06C1.4, R10E11.10, R119.3, R12E2.18, rab-18, rab-7, rbd-1, rde-2, rde-4, reps-1, rfc-4, rpb-11, rpl-11.2, rpl-12, rpl-15, rpl-18A, rpl-21, rpl-23, rpl-23A.2, rpl-29, rpl-3, rpl-35,
rpl-35A, rpl-36, rpl-37A, rpl-41.2, rpl-7A, rpn-3, rpr-1, rps-12, rps-14, rps-15, rps-15A, rps-19, rps-20, rps-23, rps-28, rps-3A, rps-4, rsp-1, rsp-2, scc-2, sco-1, scpl-3, scpr-1, scyl-1, sec-15,
sec-24.1, sec-61.G, set-16, set-21, ska-3, sls-2.1, sls-2.17, sls-2.2, sls-2.4, sls-2.8, smr-1, sms-2, smu-1, smy-2, sor-3, spas-1, spc-1, spig-18, spot-1, spr-2, sqd-1, srbc-58, srh-16, srpa-68, srpr-1.1,
suf-1, sup-39, sup-5, swp-1, syf-3, syx-5, T02E1.9, T04C12.14, T04C12.15, T04C12.26, T04C12.27, T05D4.2, T06D8.11, T06D8.17, T13C5.6, T19B4.8, T19B4.9, T22D1.17, T23F6.3, T26A8.4, T27A3.12, T27A3.9, T27A8.8, T28B4.14, T28B4.t1,
T28F4.1, taf-4, tag-340, tasp-1, tba-2, tbc-14, tbc-6, tgs-1, thoc-5, thoc-7, thum-1, tim-1, tomm-20, tos-1, tre-1, trm-2A, ttb-1, ttc-7, uba-2, ubq-2, ubql-1, ubxn-2, ufbp-1, umps-1, unc-14,
VF15C11L.1, VF15C11L.2, vha-12, vha-8, vig-1, vps-25, vps-28, vps-32.1, vps-4, vps-51, vps-72, W01C9.6, W01D2.3, W01D2.7, W01D2.9, W01G7.4, W03C9.5, W03F8.4, W04D2.14, W04D2.7, W05B2.8, W06B11.7, W06B11.9, W08E12.7, W09B6.4,
W09D6.t1, W09D6.t2, wdr-46, wee-1.3, wip-1, wve-1, wwp-1, Y105C5A.1268, Y105C5A.1272, Y17G7B.18, Y17G9B.5, Y22D7AL.10, Y24D9A.10, Y24D9A.9, Y25C1A.8, Y37A1B.332, Y37A1B.333, Y37A1B.335, Y37A1B.336, Y37A1B.337, Y37B11A.3, Y37E3.29, Y38F2AR.14, Y39B6A.37, Y39B6A.43,
Y39E4B.6, Y41D4B.4, Y41E3.459, Y43B11AR.7, Y43F8B.2, Y49A3A.3, Y53C12B.1, Y53F4B.47, Y53F4B.48, Y53G8AM.8, Y54G11A.17, Y54G11A.2, Y55D9A.2, Y55F3AR.2, Y55F3BR.17, Y55F3BR.9, Y57G11C.3, Y59A8B.37, Y71F9AL.8, Y71F9AM.7, Y71G12B.13, Y71H2AM.20, Y71H2B.8, Y74C9A.6, Y75B8A.23,
Y75B8A.49, Y75B8A.7, Y81G3A.1, Y82E9BR.30, Y94H6A.3, zfp-1, zfp-3, zip-4, ZK265.11, ZK484.10, ZK484.6, ZK484.9, ZK546.18, ZK643.9, ZK829.7, ZK930.13, ZK994.7, ZK994.t2, ztf-3
